microRNA set: Zfp36l1
Species: Mus musculus
Database: miEAA, miRTarBase mature

microRNAs (4):
- mmu-miR-150-5p
- mmu-miR-30e-5p
- mmu-miR-338-3p
- mmu-miR-5107-5p
